MP:0001636 irregular heartbeat
Mus musculus, Enrichr library MGI Mammalian Phenotype 2017

Set type: genes associated with a phenotype

Genes (42):
Smad7, Hspg2, Sp4, Foxp1, Scn1a, Cdh5, Scn3b, Gla, Kcnh2, Efna1, Jph2, Enpp2, Kcnip2, Acadvl, Gja1, Gja5, Slc8a1, Hcn2, Myh6, Rpsa, Pitx2, Akap10, Tbx3, Vegfa, Hira,
Has2, Nrg1, Hadhb, Tmod1, Scn5a, Fkbp1b, Ryr2, Des, Nkx2-5, Nhlh1, Mecp2, Lmod2, Itpa, Kcnj8, Erbb2, Shox2, Cacna1c
